Organism: Drosophila melanogaster
Source: Alliance of Genome Resources disease annotations
Evidence codes: IEA electronic annotation

Associated genes (31):
- Hsp60C (Heat shock protein 60C): marker via orthology, IEA based on Hspd1 (Rno)
- Hsp60D (Heat shock protein 60D): marker via orthology, IEA based on Hspd1 (Rno)
- Drip (drip): marker via orthology, IEA based on Aqp1 (Rno), Aqp4 (Rno)
- fu (fused): implicated via orthology, IEA based on Stk36 (Mmu)
- Eglp4 (Entomoglyceroporin 4): marker via orthology, IEA based on Aqp1 (Rno), Aqp4 (Rno)
- CG15923 (uncharacterized protein): implicated via orthology, IEA based on Tmem67 (Rno)
- E2f2 (E2F transcription factor 2): implicated via orthology, IEA based on E2f5 (Mmu)
- Eglp1 (Entomoglyceroporin 1): marker via orthology, IEA based on Aqp4 (Rno)
- D (Dichaete): implicated via orthology, IEA based on Sox3 (Mmu)
- CG15547 (uncharacterized protein): implicated via orthology, IEA based on Nme5 (Mmu)
- nmdyn-D7 (nmdyn-D7): implicated via orthology, IEA based on Nme7 (Mmu)
- frj (farjavit): implicated via orthology, IEA based on Mboat7 (Mmu)
- CG13901 (uncharacterized protein): implicated via orthology, IEA based on Dpcd (Mmu)
- wech (wech): implicated via orthology, IEA based on Trim71 (Mmu)
- Eglp2 (Entomoglyceroporin 2): marker via orthology, IEA based on Aqp1 (Rno), Aqp4 (Rno)
- Nrg (Neuroglian): marker via orthology, IEA based on L1CAM (Hsa)
- Ccdc85 (Ccdc85): implicated via orthology, IEA based on Ccdc85c (Mmu), Ccdc85c (Rno)
- Prip (prip): marker via orthology, IEA based on Aqp1 (Rno)
- Hsp60A (Heat shock protein 60A): marker via orthology, IEA based on Hspd1 (Rno)
- CG15543 (uncharacterized protein): implicated via orthology, IEA based on Ak8 (Mmu)
- Dsp1 (Dorsal switch protein 1): marker via orthology, IEA based on Hmgb1 (Rno)
- Debcl (Death executioner Bcl-2): marker via orthology, IEA based on Bok (Rno)
- hts (hu li tai shao): implicated via orthology, IEA based on Add1 (Mmu)
- Eglp3 (Entomoglyceroporin 3): marker via orthology, IEA based on Aqp1 (Rno), Aqp4 (Rno)
- stan (starry night): implicated via orthology, IEA based on Celsr2 (Mmu)
- Buffy (buffy): marker via orthology, IEA based on Bok (Rno)
- mys (myospheroid): implicated via orthology, IEA based on Itgb1 (Rno)
- Hsp60B (Heat shock protein 60B): marker via orthology, IEA based on Hspd1 (Rno)
- Ccdc39 (Coiled-coil domain containing protein 39): implicated via orthology, IEA based on Ccdc39 (Mmu), Ccdc39 (Rno)
- cos (costa): implicated via orthology, IEA based on Kif27 (Mmu)
- mor (moira): implicated via orthology, IEA based on SMARCC1 (Hsa)

Further genes annotated to more specific terms (17):
AP-1sigma, CG17687, CG8202, CG9951, crb, CRMP, ctrip, Girdin, HDAC6, Hyls1, L, opa, Patj, Pdi, Sec24CD, Strump, Wdr81

Disease: hydrocephalus
A cerebral degeneration characterized by an abnormal accumulation of cerebrospinal fluid in the ventricles of the brain, leading to progressive enlargement of the head.
Identifier: DOID:10908
Synonyms: aqueductal stenoses; aqueductal stenosis; cerebral ventriculomegalies; Cerebral Ventriculomegaly; fetal cerebral ventriculomegalies; fetal cerebral ventriculomegaly
Parent terms: is a cerebral degeneration
Child terms with annotated genes: hydrolethalus syndrome (2); Cole-Carpenter syndrome (2); congenital hydrocephalus (5); Clark-Baraitser syndrome (1); ventriculomegaly - cystic kidney disease (1); X-linked VACTERL association (1); chondrodysplasia with platyspondyly, distinctive brachydactyly, hydrocephaly, and microphthalmia (1); normal pressure hydrocephalus (1); communicating hydrocephalus (3); Dandy-Walker syndrome (7)
